Disease: rhizomelic chondrodysplasia punctata type 1
Species: Mus musculus
Database: Alliance of Genome Resources disease annotations
Description: A rhizomelic chondrodysplasia punctata that has material basis in autosomal recessive inheritance of homozygous or compound heterozygous mutation in the PEX7 gene on chromosome 6q23.3.
Identifier: DOID:0110851
Synonyms: CDPR; Chondrodystrophia calcificans punctata; PBD9; Peroxisome Biogenesis Disorder 9; RCDP1
Parent terms: is a rhizomelic chondrodysplasia punctata
Evidence codes: IEA electronic annotation; TAS traceable author statement

Associated genes (1):
- Pex7 (peroxisomal biogenesis factor 7): implicated via orthology, IEA based on PEX7 (Hsa) | implicated, TAS (Pex7<tm1Rjaw>) PMID:12915479; TAS (Pex7<tm1Nbra>) PMID:20060764
